Organism: Homo sapiens
Source: Enrichr library Rummagene signatures
Set type: gene sets mined from supplementary tables of open-access papers
Resource: https://rummagene.com/

Labelled up (46):
- TNFAIP3 (TNF alpha induced protein 3)
- IPO9 (importin 9)
- SAA2 (serum amyloid A2)
- HK2 (hexokinase 2)
- RPS6KA3 (ribosomal protein S6 kinase A3)
- ITGA9 (integrin subunit alpha 9)
- CCND1 (cyclin D1)
- COL4A1 (collagen type IV alpha 1 chain)
- MYADM (myeloid associated differentiation marker)
- ARHGEF12 (Rho guanine nucleotide exchange factor 12)
- GOLGA4 (golgin A4)
- SOX4 (SRY-box transcription factor 4)
- GALNT10 (polypeptide N-acetylgalactosaminyltransferase 10)
- ALDH3A2 (aldehyde dehydrogenase 3 family member A2)
- RAD23A (RAD23 nucleotide excision repair protein A)
- BASP1 (brain abundant membrane attached signal protein 1)
- RFX5 (regulatory factor X5)
- VCL (vinculin)
- ANXA2P2 (annexin A2 pseudogene 2)
- GLUL (glutamate-ammonia ligase)
- MBD4 (methyl-CpG binding domain 4, DNA glycosylase)
- ABCC3 (ATP binding cassette subfamily C member 3)
- PRPF8 (pre-mRNA processing factor 8)
- PDCD6IP (programmed cell death 6 interacting protein)
- EIF4G1 (eukaryotic translation initiation factor 4 gamma 1)
- ITGB2 (integrin subunit beta 2)
- STK39 (serine/threonine kinase 39)
- ALPL (alkaline phosphatase, biomineralization associated)
- TBCE (tubulin folding cofactor E)
- PSMD1 (proteasome 26S subunit, non-ATPase 1)
- IQGAP3 (IQ motif containing GTPase activating protein 3)
- MAN2B1 (mannosidase alpha class 2B member 1)
- ADNP (activity dependent neuroprotector homeobox)
- UACA (uveal autoantigen with coiled-coil domains and ankyrin repeats)
- PARP1 (poly(ADP-ribose) polymerase 1)
- SAA1 (serum amyloid A1)
- LCN2 (lipocalin 2)
- FBN1 (fibrillin 1)
- LGALS1 (galectin 1)
- COL15A1 (collagen type XV alpha 1 chain)
- TOP2A (DNA topoisomerase II alpha)
- ANXA2 (annexin A2)
- CORO1C (coronin 1C)
- LIMK1 (LIM domain kinase 1)
- ROBO1 (roundabout guidance receptor 1)
- AOX1 (aldehyde oxidase 1)

Gene set: PMC8361022-41467 2021 25195 MOESM5 ESM.xlsx-ST2Up HCC Down eIF6het-Genes Up-regulated In Human HCC And Down-regulated In Eif6 - Mice
Study: PMC8361022
